Organism: Homo sapiens
Source: Harmonizome dataset dbGAP Gene-Trait Associations
Set type: trait
Association: gene-trait associations curated from genetic association studies
Measurement: genetic association by data aggregation from genome-wide association and other genetic association studies

Genes (13):
- KCNN3 (potassium calcium-activated channel subfamily N member 3)
- ZFHX3 (zinc finger homeobox 3)
- RBFOX1 (RNA binding fox-1 homolog 1)
- SPSB4 (splA/ryanodine receptor domain and SOCS box containing 4)
- MTHFR (methylenetetrahydrofolate reductase)
- CNTN5 (contactin 5)
- TCF12 (transcription factor 12)
- HMCN1 (hemicentin 1)
- LRRC63 (leucine rich repeat containing 63)
- USO1 (USO1 vesicle transport factor)
- CD200 (CD200 molecule)
- RAD51B (RAD51 paralog B)
- WDPCP (WD repeat containing planar cell polarity effector)

Gene list: Atrial Fibrillation
A heart conduction disease that is characterized by uncoordinated electrical activity in the heart's upper chambers (the atria), which causes the heartbeat to become fast and irregular and has symptoms palpitations, weakness, fatigue, lightheadedness, dizziness, confusion, shortness of breath and chest pain. (Human Disease Ontology, DOID_0060224)
